Gene set: PMC5031867-mmc2.xlsx-RYTTCCTG V ETS2 B-PROBE ETS2
Species: Homo sapiens
Database: Enrichr library Rummagene transcription factors
Study: PMC5031867
Set type: gene sets mined from supplementary tables of open-access papers
Resource: https://rummagene.com/

Genes (518):
ABL1, ABR, ACSL5, ACTB, ACTN1, ACTR2, ADAM15, ADAMTS4, ADGRA2, AFF1, AGPAT1, AIG1, AKT1S1, ALDH16A1, AMD1, AMFR, ANGPT2, AP2B1, ARF4, ARF6, ARHGAP12, ARHGAP30, ARHGDIB, ARHGEF2, ARL6IP5,
ARL8B, ARPC2, ARPC5L, ARRB2, ASH1L, ATOH8, ATP13A2, ATP5PD, ATP8B2, ATXN1, BABAM2, BAZ2A, BCL2L2, BCL3, BCL6, BCL9L, BDNF, BIN1, BIN3, BLNK, BRAF, BUB1B, C1QTNF6, CAB39, CALCRL,
CALD1, CALM2, CALR, CANX, CAP1, CAPZA1, CARD6, CASKIN2, CASP8, CAST, CAVIN2, CBLB, CCDC80, CCDC85B, CCDC91, CCL2, CCL20, CCR1, CD248, CD2AP, CD40, CD93, CDC37, CDC42SE1, CDH5,
CDK2AP2, CDK5, CDKN1A, CDYL, CHIC2, CHMP1B, CIB1, CITED2, CKS1B, CLCN3, CLDN12, CLEC7A, CLIC1, CLSPN, CLTC, CMAS, CMTM6, CNN2, CNOT1, COX17, COXFA4, CPNE8, CREB3, CREM, CRK,
CSF2, CTCF, CTSK, CTSS, CUEDC1, CYB561D2, CYFIP1, DAB2IP, DALRD3, DAP3, DCK, DCTN2, DCTN3, DDIT4, DENND3, DES, DGKA, DGKZ, DHCR24, DHPS, DHX15, DHX8, DIXDC1, DKK2, DLC1,
DMTF1, DNAJA2, DNAJC14, DNM2, DNMT1, DOCK4, DOK1, DPP3, DTX3, DUSP4, DZIP1, E2F3, E2F5, ECM1, EGFL7, EGR1, EGR3, EIF5A, EIF5AL1, ELK3, ELK4, ELOVL1, EMC3, ENPP1, ENPP2,
EPC2, EPHA2, ERBIN, ERF, ESRRA, ETF1, ETNK1, ETS1, ETV5, ETV6, EVL, EXOSC9, EXTL2, EXTL3, FBLIM1, FBXL14, FBXL5, FBXW11, FCER1G, FCGR2A, FCGR2B, FCGR2C, FEM1C, FGFR2, FHL1,
FIBP, FLNB, FLT1, FOSL1, FOXP1, FOXRED1, FPGS, FSTL1, FTH1, FURIN, FXYD5, FZD6, GAB2, GAB4, GALNT2, GCNT2, GDNF, GGNBP2, GMPR2, GNG11, GNL2, GOLPH3L, GORASP2, GPC4, GPX1,
GRB10, GRK5, GTF2B, H3-3A, H3-5, HBEGF, HDDC3, HFE, HIVEP2, HM13, HMGA1, HOXB6, HOXC4, HSD11B1, HSD3B7, HYAL2, ID3, IGF1, IGF2R, IGFBP4, IKBKB, IL17RE, IL1RN, IL7R, IMP3,
IPO7, ITGA1, ITGB1, ITPR1, ITPR2, ITPR3, JUNB, KCNN4, KDELR3, KLF12, KLF9, KPNB1, KRIT1, LAYN, LCP1, LDLRAP1, LIF, LIMD2, LIMK2, LIN7C, LIX1L, LMO4, LNX2, LOXL3, LSP1,
LTBP3, LTBR, LZTS2, M6PR, MADD, MAP2K6, MAP4K4, MAPK14, MAPKAPK2, MARK1, MBNL1, MCTS1, MEF2C, MGLL, MICAL2, MID1, MLLT10, MLLT11, MMP3, MMP9, MOAP1, MOSPD1, MRPL24, MSANTD3-TMEFF1, MSN,
MYCT1, MYH10, MYLIP, MYO10, MYO18A, MYO1C, MYO1E, NASP, NCALD, NCF2, NCF4, NCK1, NDRG4, NDUFS2, NEDD4, NEDD8, NEDD9, NEURL2, NFAT5, NFIA, NFKB1, NFKBIE, NHERF1, NKX2-8, NLK,
NPR2, NR2F6, NR4A2, NRP1, NRXN3, NT5C2, NUDT21, NUFIP2, OMA1, ORMDL2, OSBPL3, OTUB2, PAFAH1B1, PAK3, PARP8, PCBP4, PCDH7, PDAP1, PDCD10, PDGFB, PDGFD, PDGFRA, PDGFRB, PDLIM2, PELO,
PER1, PGM1, PHC1, PICALM, PIK3CD, PIK3R1, PIK3R4, PKN3, PLA1A, PLCG1, PLEKHA1, PLXNA2, POLD4, POLR1D, PPIF, PPP1R12A, PPP2R5C, PRICKLE2, PRKACA, PRKACB, PRKAG2, PRKRIP1, PSAP, PSME2, PSTPIP1,
PTEN, PTK7, PTPN11, PTPN6, PTPRC, PTPRG, PUM1, PURA, PUS7L, QSER1, RAB10, RAB11A, RAB11B, RAC1, RALB, RAP2C, RASA2, RASA3, RASGRP3, RASSF1, RBBP4, RBBP7, RBMS2, RCC2, RGS14,
RGS3, RHBDF1, RHEBL1, RHOD, RHOJ, RIN1, RIN2, RNF128, RNF40, ROBO1, RORA, RPL11, RPL23, RPS20, RPS6KA3, RPS6KA4, RSF1, RUVBL1, SBF2, SEC24C, SEC61A1, SEMA3F, SEMA4C, SEMA6C, SERPINI1,
SESN3, SESTD1, SF1, SH2B3, SH3BGRL, SH3BP1, SH3BP4, SH3BP5L, SH3KBP1, SHC1, SIPA1, SKAP2, SLC1A5, SLC20A2, SLC25A28, SLC25A5, SLC30A4, SLC30A7, SLC35H1, SLC39A11, SLC4A1AP, SLC4A2, SLPI, SMAD3, SMAD5,
SMG6, SNF8, SORBS2, SOS2, SP3, SPACDR, SPARC, SPEG, SRPRA, SRR, SS18, SSH1, SSH2, ST13, ST13P4, ST13P5, ST7L, STARD13, STAT5B, STIM1, STK10, STK4, STRBP, STRN, STX16,
STX5, TAGLN2, TBC1D17, TBL1XR1, TCF12, TCP11L2, TEAD3, TFB1M, TFEC, TGFB3, TGFBR2, TGIF2, THBS2, TIAL1, TIMM44, TIMP1, TLL1, TLN1, TM9SF3, TMEFF1, TMOD3, TNFSF13B, TNKS2, TNS2, TPM2,
TPM3, TPP2, TRAF3, TREX1, TRIB1, TRIM25, TRIM41, TRIP10, TRPC4AP, TRPC6, TSC22D2, TSLIG1, TUSC3, TYROBP, UBE2B, UBE2E3, UBE2L3, UBE2L5, UBTF, UCKL1, USP3, VAMP5, VAMP8, VASP, VCL,
VEGFD, VLDLR, VPS25, VPS39, WDR81, WWC1, WWP2, XPO5, YARS1, YIF1A, YWHAH, ZBTB33, ZBTB7B, ZDHHC5, ZFP91, ZHX3, ZMAT3, ZNRF2
